# positive regulation of B cell proliferation

Organism: Mus musculus
Source: miEAA, miRPathDB GO Biological process mature

microRNAs (1):
- mmu-miR-3078-5p
